Iris Synechia (MP:0004222)
Mus musculus, Enrichr library KOMP2 Mouse Phenotypes 2022

Set type: genes associated with a phenotype
Resource: https://www.mousephenotype.org/

Genes (23):
- Itfg2 (integrin alpha FG-GAP repeat containing 2)
- Ube3b (ubiquitin protein ligase E3B)
- Agbl1 (ATP/GTP binding protein-like 1)
- Myom2 (myomesin 2)
- Mettl5 (methyltransferase 5, N6-adenosine)
- Sag (S-antigen, retina and pineal gland (arrestin))
- Plekha5 (pleckstrin homology domain containing A5)
- Chic2 (cysteine-rich hydrophobic domain 2)
- Apmap (adipocyte plasma membrane associated protein)
- Tfap2b (transcription factor AP-2 beta)
- Ppat (phosphoribosyl pyrophosphate amidotransferase)
- Olfml2b (olfactomedin-like 2B)
- Wdr11 (WD repeat domain 11)
- Ik (IK cytokine)
- Pex6 (peroxisomal biogenesis factor 6)
- Cubn (cubilin)
- Tssk4 (testis-specific serine kinase 4)
- Tex2 (testis expressed gene 2)
- Kcnv1 (potassium channel, subfamily V, member 1)
- Rab10 (RAB10, member RAS oncogene family)
- Taco1 (translational activator of mitochondrially encoded cytochrome c oxidase I)
- Hipk4 (homeodomain interacting protein kinase 4)
- Kdm8 (lysine (K)-specific demethylase 8)
